influenzae
Homo sapiens, Harmonizome dataset GeneRIF Biological Term Annotations

Set type: biological term
Association: gene-biological term associations from literature-supported statements describing functions of genes
Measurement: association by literature curation

Genes (28):
- TLR9 (toll like receptor 9)
- BAMBI (BMP and activin membrane bound inhibitor)
- DEFB4A (defensin beta 4A)
- DEFB1 (defensin beta 1)
- CFH (complement factor H)
- NFKB1 (nuclear factor kappa B subunit 1)
- TLR4 (toll like receptor 4)
- PTGS2 (prostaglandin-endoperoxide synthase 2)
- IL10 (interleukin 10)
- CXCL8 (C-X-C motif chemokine ligand 8)
- TIRAP (TIR domain containing adaptor protein)
- TLR2 (toll like receptor 2)
- VTN (vitronectin)
- RELA (RELA proto-oncogene, NF-kB subunit)
- EGFR (epidermal growth factor receptor)
- TLR3 (toll like receptor 3)
- TLR7 (toll like receptor 7)
- PLG (plasminogen)
- TNF (tumor necrosis factor)
- IGHD (immunoglobulin heavy constant delta)
- RAC1 (Rac family small GTPase 1)
- NT5E (5'-nucleotidase ecto)
- MAPK14 (mitogen-activated protein kinase 14)
- MUC2 (mucin 2, oligomeric mucus/gel-forming)
- ICAM1 (intercellular adhesion molecule 1)
- ITGA5 (integrin subunit alpha 5)
- CEBPB (CCAAT enhancer binding protein beta)
- ITGB1 (integrin subunit beta 1)
